# Microtubule bundle

Organism: Homo sapiens
Source: Enrichr library Jensen COMPARTMENTS
Set type: proteins located in a subcellular compartment
Resource: http://compartments.jensenlab.org/

Genes (110):
- MAPRE2 (microtubule associated protein RP/EB family member 2)
- RCC2 (regulator of chromosome condensation 2)
- ACD (ACD shelterin complex subunit and telomerase recruitment factor)
- RHOA (ras homolog family member A)
- MAPT (microtubule associated protein tau)
- VPS4B (vacuolar protein sorting 4 homolog B)
- CDC27 (cell division cycle 27)
- TRAT1 (T cell receptor associated transmembrane adaptor 1)
- KIF4A (kinesin family member 4A)
- AURKB (aurora kinase B)
- SPAST (spastin)
- SNCG (synuclein gamma)
- NRCAM (neuronal cell adhesion molecule)
- FMN1 (formin 1)
- DCLK1 (doublecortin like kinase 1)
- RANBP2 (RAN binding protein 2)
- CDK1 (cyclin dependent kinase 1)
- GSK3A (glycogen synthase kinase 3 alpha)
- GOPC (golgi associated PDZ and coiled-coil motif containing)
- MACF1 (microtubule actin crosslinking factor 1)
- KIF23 (kinesin family member 23)
- MTO1 (mitochondrial tRNA translation optimization 1)
- MAP2 (microtubule associated protein 2)
- SFTA3 (surfactant associated 3)
- NUMA1 (nuclear mitotic apparatus protein 1)
- KIF15 (kinesin family member 15)
- TUBA3C (tubulin alpha 3c)
- TP63 (tumor protein p63)
- KIF5B (kinesin family member 5B)
- TUBB2A (tubulin beta 2A class IIa)
- CAPN6 (calpain 6)
- TAX1BP3 (Tax1 binding protein 3)
- TUBA3D (tubulin alpha 3d)
- TUBB4A (tubulin beta 4A class IVa)
- VPS72 (vacuolar protein sorting 72 homolog)
- PCNT (pericentrin)
- ANAPC11 (anaphase promoting complex subunit 11)
- CLASRP (CLK4 associating serine/arginine rich protein)
- DPYSL3 (dihydropyrimidinase like 3)
- MAP1A (microtubule associated protein 1A)
- BRPF3 (bromodomain and PHD finger containing 3)
- CLASP1 (cytoplasmic linker associated protein 1)
- NFASC (neurofascin)
- CDK5 (cyclin dependent kinase 5)
- HLA-G (major histocompatibility complex, class I, G)
- CEP135 (centrosomal protein 135)
- PLK4 (polo like kinase 4)
- CTTNBP2 (cortactin binding protein 2)
- NRTN (neurturin)
- UBL4A (ubiquitin like 4A)
- BUB1B (BUB1 mitotic checkpoint serine/threonine kinase B)
- KCNJ10 (potassium inwardly rectifying channel subfamily J member 10)
- CENPE (centromere protein E)
- MAPRE3 (microtubule associated protein RP/EB family member 3)
- CLIP1 (CAP-Gly domain containing linker protein 1)
- TRS-AGA2
- KIFC1 (kinesin family member C1)
- ARHGAP1 (Rho GTPase activating protein 1)
- TYRO3 (TYRO3 protein tyrosine kinase)
- TECR (trans-2,3-enoyl-CoA reductase)
- CDC23 (cell division cycle 23)
- YWHAQ (tyrosine 3-monooxygenase/tryptophan 5-monooxygenase activation protein theta)
- STARD13 (StAR related lipid transfer domain containing 13)
- NUF2 (NUF2 component of NDC80 kinetochore complex)
- INCENP (inner centromere protein)
- PTPA (protein phosphatase 2 phosphatase activator)
- ARF6 (ARF GTPase 6)
- RTN1 (reticulon 1)
- EBP (EBP cholestenol delta-isomerase)
- VAMP7 (vesicle associated membrane protein 7)
- NGF (nerve growth factor)
- MAP4 (microtubule associated protein 4)
- DYNLT1 (dynein light chain Tctex-type 1)
- CDC16 (cell division cycle 16)
- NT5C1A (5'-nucleotidase, cytosolic IA)
- MCRS1 (microspherule protein 1)
- APC (APC regulator of Wnt signaling pathway)
- TRIM46 (tripartite motif containing 46)
- GARS1 (glycyl-tRNA synthetase 1)
- MERTK (MER proto-oncogene, tyrosine kinase)
- DPYSL2 (dihydropyrimidinase like 2)
- TRIM17 (tripartite motif containing 17)
- DYNLL1 (dynein light chain LC8-type 1)
- NUP188 (nucleoporin 188)
- TUBB6 (tubulin beta 6 class V)
- TUBA1C (tubulin alpha 1c)
- PREB (prolactin regulatory element binding)
- DYNC1H1 (dynein cytoplasmic 1 heavy chain 1)
- NDC80 (NDC80 kinetochore complex component)
- GAS2 (growth arrest specific 2)
- DNM1L (dynamin 1L)
- NRM (nurim)
- TRPM5 (transient receptor potential cation channel subfamily M member 5)
- MAP1B (microtubule associated protein 1B)
- ECT2 (epithelial cell transforming 2)
- SNUPN (snurportin 1)
- RANGAP1 (Ran GTPase activating protein 1)
- CDC42 (cell division cycle 42)
- NUP107 (nucleoporin 107)
- CPAP (centrosome assembly and centriole elongation protein)
- KIF11 (kinesin family member 11)
- TUBB (tubulin beta class I)
- AXL (AXL receptor tyrosine kinase)
- SHKBP1 (SH3KBP1 binding protein 1)
- CDK5R1 (cyclin dependent kinase 5 regulatory subunit 1)
- SASS6 (SAS-6 centriolar assembly protein)
- TPPP (tubulin polymerization promoting protein)
- SEPTIN2 (septin 2)
- ZW10 (zw10 kinetochore protein)
- TXNL1 (thioredoxin like 1)
